uracil transmembrane transporter activity
Bos taurus, Gene Ontology annotations

Enables the transfer of uracil, 2,4-dioxopyrimidine, from one side of a membrane to the other.

Identifier: GO:0015210
Parent terms: is a pyrimidine nucleobase transmembrane transporter activity
Aspect: molecular function
Evidence codes: IEA electronic annotation; ISS sequence or structural similarity

Genes annotated directly (3):
- SLC29A1 (solute carrier family 29 member 1): enables, IEA
- SLC29A2 (solute carrier family 29 member 2): enables, IEA
- SLC29A3 (solute carrier family 29 member 3): enables, IEA; ISS
